Organism: Homo sapiens
Source: Probes & Drugs

Targets (12):
- CA1 (carbonic anhydrase 1): biochemical pActivity 6.42
- CA12 (carbonic anhydrase 12): biochemical pActivity 8.1
- CA13 (carbonic anhydrase 13): biochemical pActivity 6.24
- CA14 (carbonic anhydrase 14): biochemical pActivity 6.22
- CA2 (carbonic anhydrase 2): biochemical pActivity 7.84
- CA3 (carbonic anhydrase 3): biochemical pActivity 5.95
- CA4 (carbonic anhydrase 4): biochemical pActivity 7.08
- CA5A (carbonic anhydrase 5A): biochemical pActivity 5.92
- CA5B (carbonic anhydrase 5B): biochemical pActivity 5.84
- CA6 (carbonic anhydrase 6): biochemical pActivity 5.99
- CA7 (carbonic anhydrase 7): biochemical pActivity 7.1
- CA9 (carbonic anhydrase 9): biochemical pActivity 8.4

Compound: Octane-1,8-diyl disulfamate
